Juvenile Scleroderma
Homo sapiens, Enrichr library Rare Diseases AutoRIF ARCHS4 Predictions

Set type: genes associated with a disease
Resource: https://amp.pharm.mssm.edu/geneshot/

Genes (200):
A1CF, A2M, ABCB4, ABCC6, ABCG8, ACSM2A, ACSM2B, ACSM5, ADH1A, ADH4, ADH6, ADPRH, AFM, AGT, AGXT, AHSG, AIF1, AKR1C4, ALB, AMBP, ANG, ANGPTL3, ANGPTL6, APOA5, APOB,
APOC1, APOC2, APOC3, APOC4-APOC2, APOH, APOM, ARG1, ASGR1, ASGR2, ATF5, BAAT, BCL3, BHMT2, C1QA, C1QB, C1QC, C1S, C2, C3, C4A, C4BPA, C5, C8A, C8B, CCL15-CCL14,
CD19, CD40, CD74, CD79A, CD80, CD86, CFB, CFH, CFHR2, CFHR5, CFI, CH507-9B2.1, CIITA, CP, CPB2, CTSH, CTSZ, CYP2C8, CYP2C9, CYP2D6, CYP4A11, DPYS, DRAM1, EBI3, F11,
F13B, F2, F5, F7, F9, FCER2, FCGRT, FGA, FGB, FGG, FGL1, FLVCR2, FMO5, FTCD, G6PC1, GJB1, GLYCTK, GRN, HAAO, HAO1, HGD, HGFAC, HLA-DMA, HLA-DMB, HLA-DOA,
HLA-DPA1, HLA-DPB1, HLA-DQB1, HLA-DRA, HLA-DRB1, HLA-DRB3, HLA-DRB4, HLA-DRB5, HNF4A, HNMT, HP, HPD, HPN, HPR, HRG, HSD17B6, ICAM1, IFIH1, INHBC, IRF5, IRF8, ITIH1, ITIH2, ITIH3, ITIH4,
KNG1, LAP3, LGALS9, LILRB1, LILRB4, LY86, MAN2B1, MAT1A, MBL2, MLXIPL, MSC, MST1, MST1P2, MTND4P20, NFKB2, NFKBIE, NR1H4, NR1I2, ORM1, ORM2, OTC, PCK2, PI4K2B, PIK3AP1, PIK3R6,
PLG, PROC, PRODH2, RBP5, RFTN1, RP11-903H12.5, SAA4, SDS, SEC16B, SELENOP, SEPHS2, SERPINA1, SERPINA11, SERPINA4, SERPINA7, SERPINC1, SERPIND1, SERPINF2, SERPING1, SIGLEC1, SLAMF1, SLAMF7, SLC15A3, SLC17A9, SLC22A1,
SLC22A7, SLC2A2, SLC38A3, SLCO1B1, ST6GAL1, TDO2, TF, TFEC, TMEM176A, TNFRSF13B, TNFRSF14, TNFSF9, TNIP1, TRAF1, TSPAN33, UBA7, UBD, UGT1A4, UGT2B10, UGT2B4, UGT2B7, VTN, XXBAC-BPG116M5.17, XXBAC-BPG246D15.9, ZBTB32
